# Necrotizing fasciitis

Organism: Homo sapiens
Source: Enrichr library Rare Diseases GeneRIF ARCHS4 Predictions
Set type: genes associated with a disease
Resource: https://www.ncbi.nlm.nih.gov/gene/about-generif

Genes (200):
A2M ACSL4 ACTN1 ACTN4 ACTR2 ACTR3 ADAM9 ADGRG3 AMPD3 ANO6 ANXA5 AP5B1 APH1A APLP2 ARG1 ATRN B4GALT5 BPI CALR CALU CAMP CAPN2 CAPNS1 CAPZB CD59
CD63 CD68 CDC50A CEACAM8 CEBPB CERS2 CHMP4B CKAP4 CLEC4D CMTM6 CPD CREG1 CRTAP CSGALNACT2 CTNNA1 CTSA CTSD CTSZ CYBB DAP DEFA1 DEFA1B DEFA3 DEFA4 ECE1
EHD1 ELF4 ERLIN1 FAM120A FAM20C FCGRT FKBP1A FLII FNDC3B FOLR3 FOSL2 GAA GANAB GBA1 GCA GNAI2 GNG12 GNS GRINA GRN HBM HDLBP HEXB HK3 IFNGR2
IGF2R IL13RA1 ISY1-RAB43 ITGA2 ITGAM ITGB1 ITGB5 KDELR2 KHNYN LAMP1 LAMP2 LASP1 LGALS1 LMNA LRP10 LTF MAN2B1 MAP2K3 MAPK14 MAPKAPK2 MCEMP1 MGAT1 MMP14 MMP8 MSN
MYH9 MYO9B MYOF NCEH1 NDST1 NEK6 NFE2L2 NIBAN2 NINJ1 NLRC4 NOMO1 NOMO2 NT5E NUCB1 OSCAR OSMR P4HB PADI4 PARP4 PATL1 PDIA3 PDIA6 PGD PGLYRP1 PHC2
PICALM PKM PLAUR PLBD1 PLEKHO2 PLOD1 POFUT1 PRG3 PRKCD PSAP PTPN1 PTTG1IP PXDC1 PXN PYGL RAB31 RAB5C RETN RFLNB RHOA RIPK1 RNASE3 RNF145 RP11-468E2.1 RRBP1
S100A11 S100A12 S100A8 S100A9 SDF4 SEC61A1 SEPTIN2 SERPINB8 SH3BP4 SIRPA SLC16A3 SLC39A7 SNX18 SPHK1 SQOR SRXN1 STEAP3 STOM SURF4 SZRD1 TFE3 TGFBR2 TGOLN2 TIMP2 TLN1
TM9SF3 TM9SF4 TMBIM1 TMEM123 TMEM127 TMEM43 TNFRSF1A TNIP1 TNS3 TOM1 TPD52L2 TPM4 TPP1 TRAM1 TRAM2 TRIM25 TSPO TTYH3 UBE2Z VASP WDR1 ZDHHC5 ZDHHC7 ZFP91 ZYX
